Organism: Mus musculus (genes given as human orthologs)
Source: Harmonizome dataset MPO Gene-Phenotype Associations
Set type: phenotype
Association: gene-phenotype associations from phenotyping studies of knockout mice
Measurement: association by various assays depending on phenotype

Genes (104):
BTK IL18 TRPV5 TLR2 PTGS2 RETNLB IL2 IL10RB ATG16L1 PGLYRP4 NLRP6 IL22 PIP ICAM1 PGLYRP3 LTBP4 GCNT3 EBI3 AHR MBTPS1 GNAI2 TIGAR GIMAP1-GIMAP5 ERN2 FFAR2
AGR2 APOA4 NLRP12 IL33 NOD2 NLRP3 IL17A PTGS1 B3GNT6 RASA1 TKTL1 YIPF6 NFIL3 SMAD3 FOXP3 CCR5 CCL13 IL17RE MMP7 MYD88 TBX21 LTB IL6 ABCC4 MMP9
RIGI RAG1 TP53INP1 MEP1A PRKDC TSLP GPR15 PGLYRP1 IL23A IER3 TNFRSF14 NFE2L2 TICAM1 DMBT1 NR5A2 RASGRP4 IL22RA2 MST1 MUC2 TNFAIP3 PYCARD IL10 ESR2 IL17F TLR9
IL2RA ITGB7 VDR SIRT6 PGLYRP2 PLG NFKBID ZNF148 WAS RC3H1 CCR2 CYLD IL10RA RAG2 IL6ST CRLF2 CEBPE F2R EREG ANXA1 AQP3 FPR2 NOS2 TLR5 ADAM17
TFF3 SIGIRR RUNX3 RORC

Set: colitis
Inflammation of the COLON section of the large intestine (INTESTINE, LARGE), usually with symptoms such as DIARRHEA (often with blood and mucus), ABDOMINAL PAIN, and FEVER. (Experimental Factor Ontology, EFO_0003872)
Link: http://www.informatics.jax.org/searches/Phat.cgi?id=MP:0002816
